# ETV7 (ETS variant transcription factor 7)

Organism: Homo sapiens
Source: DoRothEA, low-confidence levels D and E
Confidence scale: A (highest, curated) to E (lowest, predicted from motifs or co-expression)

Confidence E, negative mode of regulation (392):
ADAM8, ADAMTS14, ADAR, ADTRP, AGL, AK2, ALPK1, APOBEC3F, APOBEC3G, APOL1, APOL2, APOL6, ARAP2, ARID5A, ASPHD2, AZIN2, B2M, BACH1, BAK1, BATF2, BATF3, BAX, BCL3, BDKRB1, BIRC3,
BMAL2, BST2, BTN3A1, BTN3A2, C10orf55, C2CD4A, CA13, CAPN8, CARD16, CASP1, CASP10, CASP4, CASP7, CCDC69, CCL20, CCL28, CCL5, CCL8, CCNL1, CD200, CD247, CD274, CD40, CD44, CD48,
CD6, CD7, CD74, CDC7, CDH3, CDKN3, CERS6, CFB, CFL2, CGAS, CH25H, CHEK2, CIITA, CIMAP1B, CLDN1, CLIC1, CLSTN3, CMPK2, CNTN1, COL9A2, COXFA4L3, CRYBG2, CSF2RB, CTSC, CXCL1,
CXCL10, CXCL11, CXCL12, CXCL16, CXCL2, CXCL8, CXCL9, CYBC1, CYP21A2, DDB2, DEF6, DENND2D, DHRS13, DHX58, DMKN, DOCK10, DPAGT1, DTX1, DTX3L, DTX4, DYNLT1, EFHD2, EIF4EBP2, ELF4, EPHX3,
EPSTI1, ETS1, ETS2, ETV6, EVL, EXOC3L4, EZH2, FAAH2, FAM110A, FAM20A, FAS, FGF7, FKBP11, FLT3LG, FOXP3, GBP1, GBP2, GBP3, GBP4, GBP5, GCH1, GCSAM, GDF15, GJA1, GLA,
GNA15, GPR68, GRB7, GSDMD, GZMB, GZMH, GZMM, HAPLN3, HDAC3, HELB, HELLS, HELZ2, HGF, HLA-A, HLA-B, HLA-C, HLA-DMA, HLA-DOB, HLA-DPA1, HLA-DPB1, HLA-DQB2, HLA-DRA, HLA-E, HLA-F, HRH1,
HSH2D, ICAM1, IDO1, IER3, IER5L, IFI16, IFI35, IFI44L, IFI6, IFIH1, IFIT2, IFIT3, IFITM1, IFNAR2, IFNGR2, IKBKE, IL10RB, IL15, IL18BP, IL1RAP, IL1RN, IL21R, IL2RB, IL2RG, IL32,
IL33, IL34, IL4I1, IL7, IRAK2, IRF1, IRF7, IRF9, ISG15, ISG20, ITGAL, JAK3, KATNB1, KCNJ15, KCNK1, KIFBP, KLF15, L3MBTL4, LAG3, LAMP3, LCK, LCN2, LGALS3BP, LGALS9, LIMD2,
LIMK2, LITAF, LMNB1, LPAR6, LRG1, LTB, LY6E, LYPD5, MAD2L2, MAOA, MAP3K14, MAPK15, MARCKS, MBOAT7, MDK, MICALL2, MLKL, MMAA, MOV10, MSC, MX1, MX2, MYD88, MYO1G, MYO5B,
NECAP2, NEURL3, NEXN, NFKB2, NFKBIE, NGFR, NKG7, NLRC5, NMI, NPAS1, NRGN, NRXN2, OAS1, OAS2, OAS3, OASL, P2RY6, P3H3, PAFAH1B3, PAK1, PARP12, PARP14, PARP9, PDZK1IP1, PI3,
PIK3C2B, PIM1, PKIA, PLAAT4, PLAU, PLEKHA4, PLEKHN1, PLK2, PLSCR1, PML, POLE2, PPM1J, PRF1, PRKAG2, PRKD2, PRR5, PRSS12, PSMB10, PSMB8, PSMB9, PSME1, PSME2, PTBP1, PTBP3, PTGER4,
PTGES, PTGFRN, PTGIR, PTPN2, PTPN7, R3HDM4, RAB34, RASGRP1, RASSF4, RASSF5, RCC2, REC8, RELB, RGS14, RGS16, RHOV, RIGI, RIN1, RIPK3, RND1, RNF19B, RNF24, RTP4, RUNX1, S1PR5,
SAMD3, SAMD9, SAMD9L, SCARA3, SCO2, SECTM1, SEMA4A, SEMA4B, SEPTIN8, SERINC5, SERPINB9, SFXN1, SH3BP1, SHFL, SHISA5, SHKBP1, SLA2, SLAMF1, SLAMF7, SLC12A7, SLC25A28, SLC44A3, SLC50A1, SLC6A9, SLFN12L,
SMTNL1, SORT1, SOX4, SP110, SP140, SP140L, SPATA18, SPATA6L, SPIB, ST8SIA4, STAP2, STAT1, STIL, STING1, STK17A, STMN3, SYTL2, TAGLN2, TAP1, TAP2, TAPBP, TAPBPL, TCEAL9, TCF7, TIFA,
TM4SF1, TMEM176A, TMEM176B, TMEM208, TMEM51, TMEM54, TNFAIP2, TNFAIP3, TNFRSF18, TNFSF13B, TNFSF14, TNK1, TRAF2, TRAF4, TRAFD1, TREX2, TRIM21, TRIM22, TRIM69, TSPAN15, TVP23A, TYMP, UBA6, UBA7, UBE2L6,
UGCG, UNC5B, UNC5CL, VANGL2, VCAM1, VMP1, VOPP1, VWA5A, WARS1, WHR1, XAF1, XYLT1, ZAP70, ZBP1, ZHX3, ZNF267, ZNRF2
